LIMS3 (Homo sapiens): relations recorded in curated interaction databases

LIMS3 interacts with ARID5A (BioGRID) [PMID 32296183]; BCL6 (BioGRID) [PMID 25416956, 32296183]; BTF3 (BioGRID) [PMID 33644029]; C10orf55 (BioGRID) [PMID 32296183]; CRX (BioGRID) [PMID 32296183]; FAM219A (BioGRID) [PMID 32296183]; GMCL2 (BioGRID) [PMID 25416956]; KLHDC7B (BioGRID) [PMID 32296183]; KRTAP11-1 (BioGRID) [PMID 32296183]; RUSC1 (BioGRID) [PMID 32296183]; TRIM49C (BioGRID) [PMID 32296183]; TRIM67 (BioGRID) [PMID 36215168]; YPEL3 (BioGRID) [PMID 32296183].